microRNA: hsa-miR-185
Species: Homo sapiens
Database: miRecords validated targets

Validated targets (5):
- AKT1 (AKT serine/threonine kinase 1): PMID 19688090
- CORO2B (coronin 2B): PMID 19688090
- CCNE1 (cyclin E1): PMID 19688090
- HMGA2 (high mobility group AT-hook 2): PMID 19688090
- CDK6 (cyclin dependent kinase 6): PMID 19688090
